Organism: Homo sapiens
Source: Harmonizome dataset COMPARTMENTS Text-mining Protein Localization Evidence Scores
Set type: cellular component
Association: protein-cellular component associations from automated text-mining of biomedical literature
Measurement: association by text-mining

Genes (32):
TNNT1, MNT, HHIP, DIAPH2, CTSZ, FGF1, SHH, ADORA3, NECTIN2, RHOD, CX3CR1, MIP, CCR1, CD48, MICA, AFDN, CD163, KLRK1, CD58, RALA, FN1, GLI1, IAPP, ITGAL, VAV1,
CTSK, PTCH1, SELL, CCL3, LYN, DSP, SYK

Set: cytoneme
A long, thin, polarized cell projection that contains actin and can extend for distances many times the diameter of the cell. Cytonemes represent extensions of cell cytoplasm and typically have a diameter of approximately 0.2um. (Gene Ontology, GO_0035230)
